Set: hsa-miR-578
Species: Homo sapiens
Database: Harmonizome dataset TargetScan Predicted Nonconserved microRNA Targets
Description: microRNA 578. microRNAs (miRNAs) are short (20-24 nt) non-coding RNAs that are involved in post-transcriptional regulation of gene expression in multicellular organisms by affecting both the stability and translation of mRNAs. miRNAs are transcribed by RNA polymerase II as part of capped and polyadenylated primary transcripts (pri-miRNAs) that can be either protein-coding or non-coding. The primary transcript is cleaved by the Drosha ribonuclease III enzyme to produce an approximately 70-nt stem-loop precursor miRNA (pre-miRNA), which is further cleaved by the cytoplasmic Dicer ribonuclease to generate the mature miRNA and antisense miRNA star (miRNA*) products. The mature miRNA is incorporated into a RNA-induced silencing complex (RISC), which recognizes target mRNAs through imperfect base pairing with the miRNA and most commonly results in translational inhibition or destabilization of the target mRNA. The RefSeq represents the predicted microRNA stem-loop. [provided by RefSeq, Sep 2009] (NCBI Entrez Gene Database, 693163)
Link: http://www.targetscan.org/cgi-bin/targetscan/vert_70/targetscan.cgi?mirg=hsa-miR-578
Set type: microRNA
Association: target gene-microRNA associations predicted using nonconserved miRNA seed sequences
Measurement: association by computational motif search

Genes (607):
CTNNA2, TACC2, ZNF25, NRP2, CA12, ABCD4, PTPN2, TAF1D, C9, RETREG1, TRPT1, TBC1D1, SAAL1, KIF26B, SPTY2D1, LRRC8D, CRYAB, SIX3, IFT74, KRT12, PCDHB9, DICER1, FBXO4, PCDH15, SCAF8,
PRDM5, CGAS, EXOC6, CENPQ, SNAI2, PLEKHA8, BRIX1, FAT4, SLC2A2, DCHS2, DHTKD1, SAXO2, ZNF569, MOB1A, GRID1, LPL, QSER1, PANK1, CARINH, PAFAH1B2, AKR1D1, AHCYL2, KAZN, PLEKHA3, MEOX2,
SGK3, TMEM233, FAM3A, ERN2, CNTNAP4, APOBEC4, CDC37L1, KLHL1, LSM5, EXOG, SLCO2A1, YBX3, RHOD, C8orf44-SGK3, CHMP7, CTSC, UPP1, RNF216, NEUROG2, TMEM169, TTI2, HIF1A, ABCE1, PAX4, BUB3,
CD2AP, ZNF501, TNFAIP8L2-SCNM1, CNTLN, LRRC58, SCOC, NANOGNB, CAMK2G, QKI, ARL11, C4orf46, KDELR1, THAP9, RORB, ZNF564, GCNT2, SNTB2, CKAP2L, INPP4A, SLC38A6, KLC4, LRRC34, SLCO4C1, ZFYVE16, CP,
SCNM1, TOX3, KCNAB3, MTMR6, SLC35F2, DSC3, GABRA1, SMCO3, ARMC3, ZXDC, RAD51, SLC13A3, NXPH2, BAIAP2, OTX1, STK36, SPINT4, MSRB3, ADAMTS3, TMEM26, DDX42, ZNF823, DTD2, DNAJC28, MSTN,
CIROZ, FSTL5, FAM120AOS, SMYD4, TRAF6, AMDHD1, ICOS, FAM227A, ASPN, GFM1, FOXD1, ARID4A, TMEM95, HSPA14, KCND2, TPD52L3, PPP1R14D, PRRG1, SERPINA9, KCTD16, HTR1F, DCC, TRIM61, ZDHHC13, PLET1,
WDR64, SF3A1, TMEM212, ZCCHC2, SLC12A1, VCF1, ZNF117, DCAF1, ZNF20, ACSBG2, TMPRSS2, TICAM2, KIF14, SLC16A7, PSMA8, FAM216B, LUZP2, DCTN6, ARHGEF10, SPEN, ATP11AUN, GPRIN3, PPM1A, ZNF146, TMED7-TICAM2,
ZNF598, ZBTB21, LIMS1, TNFRSF19, SELENOS, PCLAF, ABCC5, EIF2A, MTHFD2L, EVA1A, DSN1, AURKA, MYH10, ZNF365, TIGD6, SLU7, MRAP2, SGCG, ESRP1, DKK2, KIAA1328, PPP3CA, EPB41L2, SPPL2C, NPY2R,
CEP57L1, ATP8B2, CTSO, EEF1AKMT2, PYROXD1, ZNF397, PEG3, PHF5A, CNTN3, POP1, SAMD13, ACSM2B, G6PC2, ANO2, TMEM37, FCRL3, PLAGL1, DIPK1A, ELF1, ACAD11, ZNF782, ACBD5, NIPSNAP2, SH3BGRL, CYSLTR2,
CPED1, AKR1C2, EFCAB5, ADAR, BTN3A1, CNTNAP5, LURAP1L, HFM1, POLA1, MLLT10, FNDC7, SLC9D1, GPR6, ADAMTS5, MASP1, GOLGA3, FLYWCH2, OTUD4, ZNF35, ADK, TEP1, USP27X, CDC50A, PTGER2, EPM2A,
COX10, URB1, PCGF5, ERP44, KCNE3, CCDC125, CENPC, GRB2, CLTC, TRDN, OGG1, MLLT3, EPM2AIP1, MAGEB2, SEPTIN6, BBS1, MTX3, STPG4, AFAP1, DAB1, KCNN3, EHF, TPRG1, SMAD6, MACROH2A2,
POGK, BAG2, PHC3, GNB4, LOC100130451, PRKAR2B, LHX8, SPMIP5, MYH11, UBXN7, ZNF26, LRIT3, ULBP1, OPRK1, INSIG1, TSPYL5, DUT, SPATA31G1, CNTNAP3, CNTNAP3B, PLA2G4D, NFS1, LRRC8B, KCNK2, CLIC4,
ABCA10, RAD21, STK10, ARHGDIB, KCTD11, PKP1, AVPR1A, RAD17, C6orf120, KPNA3, CNDP2, PROP1, KDM5D, KCNA1, MAP2K7, FNBP1L, KLHL20, SLC25A21, CDC14A, BPTF, PCSK2, UBQLN2, GJA1, ITGBL1, CEP63,
POLDIP2, CHMP1B, BICRA, MIEF2, SPCS3, MAN1A2, HLTF, RUFY3, EFNB2, MED11, SPRY3, KDELR3, RUFY2, FZD8, ALS2, IYD, TGFBR3, TOPORS, WNK4, BLOC1S6, DEFB110, PSMA2, TPI1, BTBD1, ZBTB38,
SLC23A2, ADORA2B, F5, TP53BP2, ZNF473, SRP72, CRACD, KCTD8, ARFIP1, GEM, LYRM7, LNX1, GALR1, CEP135, FKBP5, MARK1, GBP3, PHF14, THAP12, ACER3, NDST3, APBA1, THAP8, JRK, COBLL1,
DNAAF19, CLDN8, DSE, FAM111A, LRP2, SPEF2, GFM2, HACD1, FLRT2, XG, CNOT4, ADGRG2, BRD8, SLC5A9, RGS20, RAB27B, MXI1, GPR4, GTF2B, SCD, ARHGAP18, CILP, COLGALT2, TTLL5, MTRFR,
C1orf141, RPS6KA5, STEAP4, METTL2B, EDEM3, TIMP4, BAAT, FLT1, LINC01588, KCTD6, DBX2, PRKG1, STN1, BLVRA, SMNDC1, CEP44, GFAP, SCARB2, OSTF1, RASA1, ATAD2, IGF2BP3, KLHL42, ECHDC1, MAP2K6,
COMMD8, HAS2, C9orf72, OPALIN, BST1, IRF8, CACYBP, SAA2, GTPBP8, NLGN4X, RWDD2B, SSBP3, PCDH11X, MYOCD, ABCB10, RYK, SLC18B1, PAK2, SYT14, EPN3, USP15, MFSD8, RDX, NUDT15, MCL1,
TFCP2, HMGCR, ECT2, RCBTB2, SYPL1, RAB39A, SLC60A2, HRH1, GCNT1, ZBTB6, EIF5B, ACSM5, ADGRF1, CRTAP, SUCLG2, PCYOX1L, FKBP7, PPARGC1A, VTA1, MCM6, TNPO1, MINPP1, TMC1, CUBN, CDH23,
SETX, NHLRC3, COG3, ZAN, ATMIN, DUS4L, GREB1, NT5DC1, EIF4E, SSBP1, MRO, ARL6IP6, FAXC, PRSS12, UGT2B4, SESN1, SCYL3, PLEKHB2, RABGGTB, SLC30A5, EDN3, REG4, PCLO, HBS1L, TUBB1,
CMYA5, TRIM9, ZNF230, SLITRK6, IL1RAP, DDX60L, INO80D, RNGTT, YBX1, PCSK6, CDKN1B, AGMO, CEACAM1, ZNF74, SLC19A2, USP1, TSNAX, TSHR, ZNF398, TAF4B, OGFOD3, PNPLA8, AZIN1, HSPA4, MICU3,
TSHZ2, WDR20, PFKFB2, SLC38A4, HMG20A, ATL3, GALNT12, RP1, IMMP2L, DNAJC24, MACF1, RAB21, TBX21, NEDD9, APOOL, ACTBL2, WSCD2, LHFPL3, AKAP19, NTRK3, VWC2, ACO2, PKP2, TRAPPC4, PDE4DIP,
SLC17A8, SLMAP, NIBAN3, IFNK, CASP7, IDE, CXCL11, MPZL2, DTX4, PIK3R3, RAB5A, FBXL3, SLC36A2, IQCH, CPNE8, NME9, BHLHE41, ZP4, RAX2, KIAA1549, TMEM167A, GPR12, SETD5, CCDC85A, UHMK1,
TMEM168, ZBTB41, MECP2, SEC14L2, ARHGAP6, PPP6C, ANKS4B, CPAMD8, SLC19A4P, KAT14, FAM162B, ARGFX, LY75-CD302, CD302, TMTC2, EMB, SMARCA5, HMCN1, TMC7, DNAJC10, ZSCAN29, DMAC1, COX15, TSPAN7, VWA5A,
DMP1, TNS3, SIRAL1, MBTD1, GHSR, HNRNPH3, RPAP2
